CP-866087
Homo sapiens, Probes & Drugs

Targets (4):
- KCNH2 (potassium voltage-gated channel subfamily H member 2): biochemical pActivity 5.66
- OPRD1 (opioid receptor delta 1): cellular pActivity 6.97
- OPRK1 (opioid receptor kappa 1): cellular pActivity 7.22
- OPRM1 (opioid receptor mu 1): cellular pActivity 9.13
